Organism: Danio rerio
Source: Alliance of Genome Resources curated wild-type expression
Aspect: zebrafish anatomy

Genes expressed here (9):
- elavl3 (ELAV like RNA binding protein 3): (Hatching:Long-pec, immunohistochemistry) PMID:17279575; (Pharyngula:Prim-15, immunohistochemistry) PMID:17279575
- chga (chromogranin A): (Hatching:Long-pec, RNA in situ) PMID:18586978
- aplp2 (amyloid beta precursor like protein 2): (Pharyngula:Prim-25, RNA in situ) PMID:22275008
- alcama (activated leukocyte cell adhesion molecule a): (Pharyngula:Prim-25, immunohistochemistry) PMID:17279575
- neurod1 (neuronal differentiation 1): (Pharyngula:Prim-5, RNA in situ) PMID:18590717; (Pharyngula:Prim-5, RNA in situ) PMID:17222818
- cdh6 (cadherin 6): (Pharyngula:High-pec, RNA in situ) PMID:21584906; (Pharyngula:Prim-15, RNA in situ) PMID:21584906
- neurog1 (neurogenin 1): (Pharyngula:Prim-25, RNA in situ) PMID:12736211; (Pharyngula:Prim-5, RNA in situ) PMID:12736211; 1 more
- smad1 (SMAD family member 1): (Pharyngula:Prim-5, RNA in situ) PMID:20043901
- m17 (IL-6 subfamily cytokine M17): (Larval:Protruding-mouth, RNA in situ) PMID:18201692

Structure: dorsal anterior lateral line ganglion
Identifier: ZFA:0001312
Synonyms: anterodorsal lateral line ganglion
Parent terms: is a anatomical entity; is a anterior lateral line ganglion
